BLOC-2 complex binding
Sus scrofa, Gene Ontology annotations

Binding to a BLOC-2 complex, a protein complex required for the biogenesis of specialized organelles of the endosomal-lysosomal system, such as melanosomes and platelet dense granules.

Identifier: GO:0036461
Parent terms: is a protein-containing complex binding
Aspect: molecular function
Evidence codes: IEA electronic annotation

Genes annotated directly (2):
- RAB32 (RAB32, member RAS oncogene family): enables, IEA
- RAB38 (RAB38, member RAS oncogene family): enables, IEA
